# fructose-bisphosphate aldolase activity

Organism: Candidozyma auris
Source: Gene Ontology annotations
Aspect: molecular function
Evidence codes: IEA electronic annotation

Catalysis of the reaction: beta-D-fructose 1,6-bisphosphate = D-glyceraldehyde 3-phosphate + dihydroxyacetone phosphate.

Genes annotated directly (1):
- CJI97_005321: enables, IEA

Identifier: GO:0004332
Parent terms: is a aldehyde-lyase activity
